# carcinoma

Organism: Homo sapiens
Source: Harmonizome dataset Phosphosite Textmining Biological Term Annotations
Set type: biological term
Association: protein-biological term associations by occurrence of biological term in abstracts of publications describing phosphosite on protein
Measurement: association by text-mining

A type of malignant cancer that arises from epithelial cells tending to infiltrate the surrounding tissues and give rise to metastases. (Experimental Factor Ontology, EFO_0000313)

Genes (282):
ABL1, ACACA, ACTN4, ADD1, ADD3, ADRB2, AHR, AKT1, AKT2, AKT3, ANXA2, APC, AR, ARAP1, ARAP3, ARHGAP5, ARHGEF2, ASCL1, ATF2, ATF4, ATM, ATR, AURKA, BAD, BCAR1,
BCL10, BCL2L11, BIRC5, BMX, BRCA1, BRIP1, CA9, CARD9, CASP1, CASP7, CAV1, CCDC6, CCDC88A, CCND1, CDC25A, CDC25C, CDCA5, CDCA8, CDCP1, CDK1, CDK2, CDK5, CDKN1A, CDKN1B, CDX2,
CEACAM1, CEBPA, CEBPB, CELF1, CFL1, CGA, CHEK1, CHEK2, CHUK, CLDN7, CREB1, CRK, CROCC, CSF1R, CSNK2B, CTNNB1, CTNND1, CTNND2, CTTN, CUX1, DAXX, DCD, DLGAP5, DNM2, DOK1,
DPYSL2, EGFR, EIF2AK2, EIF2B5, EIF2S1, EIF4E, EIF4EBP1, ELAVL1, ELK1, ENAH, ENO1, EPHA2, EPHB1, ERBB2, ESR1, ESR2, ESRRA, EZR, FBXO4, FER, FGF2, FGFR3, FHIT, FLCN, FOSL1,
FOXA2, FOXO1, FOXO3, FSCN1, FYN, GATA1, GIT1, GJA1, GLI1, GLUL, GRB7, GSK3A, GSK3B, H2AX, H3C1, HAVCR2, HCN2, HMGA1, HMGB1, HNF1A, HNF4A, HSP90AB1, HSPB1, IGFBP1, IGFBP3,
IGFBP6, IKBKB, IL6ST, IP6K2, IRS1, ITGB1, ITGB4, JUN, JUND, KDR, KRT18, KRT8, KSR1, L1CAM, LASP1, LCK, LCP1, LGALS3, LIMK1, LIMK2, LRATD1, LTA4H, LYN, MAGEA11, MAP2K1,
MAP2K2, MAP2K4, MAP3K11, MAP3K5, MAP3K7, MAPK1, MAPK14, MAPK3, MAPK8, MAPK9, MAPKAPK2, MARCKSL1, MBP, MDM2, MET, MMP14, MRTFA, MTOR, MUC1, MVP, MYC, MYL12B, NANOG, NCOA2, NCOA3,
NEUROG1, NFE2L2, NFKBIA, NKX2-1, NME1, NPM1, NPY1R, NR1I2, NR1I3, NR3C1, NUTM1, PAK1, PDGFRA, PDGFRB, PDHA1, PDPK1, PEBP1, PFKFB3, PHGDH, PHLDA1, PKM, PLAU, PLCG1, PLD2, POLR2A,
PPP1R12A, PRKAA1, PRKCB, PRKCD, PRKCE, PRKCZ, PRKD1, PRKDC, PRLR, PTEN, PTGES3, PTK2, PTK2B, PTK6, PTPN11, PTTG1IP, PXN, RACK1, RAD52, RAF1, RALB, RALBP1, RAP1B, RARA, RB1,
RBL2, RELA, RET, REV3L, RORA, RPS6, RPS6KA1, RPS6KA5, RPS6KB1, RPTOR, RXRA, S100A9, SDC4, SEC14L2, SERPINA1, SHC1, SIRT1, SMAD1, SMAD2, SMAD3, SMAD5, SMPD1, SNAI1, SP1, SRC,
STARD10, STAT1, STAT3, STAT5A, STMN1, SUGT1, SYK, TACSTD2, TAGLN2, TCP1, TERF1, TFRC, TGFBR2, TLR4, TOP2A, TP53, TP63, TRIP6, TSC2, TWIST1, UBA1, UBE2I, URI1, USP10, VASP,
VHL, VIM, WWOX, XPA, YAP1, YBX1, YES1
